Relations of Homo sapiens OR5B2 in curated interaction databases, through Pathway Commons

OR5B2 interacts with RNF123 (BioGRID) [PMID 29676528].